# negative regulation of cell growth (GO:0030308)

Organism: Saccharomyces cerevisiae
Source: YeastEnrichr library GO Biological Process 2018
Set type: genes annotated to a Gene Ontology biological process

Genes (9):
DIG1, DIG2, FKH1, FKH2, IME4, MUM2, NRG1, NRG2, SLZ1
